Disease: familial hemiplegic migraine 1
Species: Caenorhabditis elegans
Database: Alliance of Genome Resources disease annotations
Description: A familial hemiplegic migraine that is commonly associated with cerebellar degeneration and has material basis in heterozygous mutation in CACNA1A on 19p13.
Identifier: DOID:0111181
Synonyms: familial hemiplegic migraine 1 with progressive cerebellar ataxia; familial hemiplegic migraine1 with progressive cerebellar ataxia; Familial Hemiplegic Migraine, Type 1; FHM; FHM1; MHP1
Parent terms: is a cerebellar ataxia; is a familial hemiplegic migraine
Evidence codes: IEA electronic annotation

Associated genes (1):
- unc-2 (Voltage-dependent calcium channel type A subunit alpha-1): implicated via orthology, IEA based on CACNA1A (Hsa), cac (Dme)
